GO term: inner mitochondrial membrane organization
Species: Mus musculus
Database: Gene Ontology annotations
Description: A process that is carried out at the cellular level which results in the assembly, arrangement of constituent parts, or disassembly of the mitochondrial inner membrane.
Identifier: GO:0007007
Synonyms: inner mitochondrial membrane organisation; mitochondrial inner membrane organization
Parent terms: is a mitochondrial membrane organization
Child terms with annotated genes: protein insertion into mitochondrial inner membrane from matrix (5); cristae formation (17); protein insertion into mitochondrial inner membrane (12); mitochondrial inner membrane fusion (3)
Aspect: biological process
Evidence codes: IBA biological aspect of ancestor; IDA direct assay; IEA electronic annotation; IMP mutant phenotype; ISO sequence orthology; ISS sequence or structural similarity

Genes annotated directly (10):
- Opa1 (OPA1, mitochondrial dynamin like GTPase): involved in, IDA PMID:28636943; IMP PMID:36171294; ISS; IEA; 1 more
- Chchd3 (coiled-coil-helix-coiled-coil-helix domain containing 3): involved in, IBA; IEA; ISO
- Myc (Myc proto-oncogene, bHLH transcription factor): involved in, ISO
- Stard7 (StAR related lipid transfer domain containing 7): involved in, ISO
- Letm1 (leucine zipper-EF-hand containing transmembrane protein 1): involved in, ISS; IEA; ISO
- Tmem11 (transmembrane protein 11): involved in, IBA
- Cibar1 (CBY1 interacting BAR domain containing 1): involved in, ISS; ISO
- Ghitm (growth hormone inducible transmembrane protein): involved in, IMP PMID:35715207; ISS; IBA; IEA; 1 more
- Chchd10 (coiled-coil-helix-coiled-coil-helix domain containing 10): involved in, ISO
- Tafazzin (tafazzin, phospholipid-lysophospholipid transacylase): involved in, IMP PMID:21068380; IBA

Further genes annotated to more specific terms (31):
Ndufa13, Timm22, Mims1, Apoo, Timm10b, Afg3l1, Timm13, Afg3l2, Dnajc11, Samm50, Maip1, Timm10, Cox18, Immt, Oma1, Tmem126a, Oxa1l, Chchd6, Trmt10b, Timm29, Micos10, Timm8a1, Timm9, Micos13, Apool,
Uqcc3, Agk, Bcs1l, Romo1, Tomm70a, Slc25a46
